pyrimidine ribonucleoside metabolic process
Escherichia coli K-12, Gene Ontology annotations

The chemical reactions and pathways involving any ribonucleoside, a nucleoside in which pyrimidine base is linked to a ribose (beta-D-ribofuranose) molecule.

Identifier: GO:0046131
Synonyms: pyrimidine ribonucleoside metabolism
Parent terms: is a pyrimidine nucleoside metabolic process; is a ribonucleoside metabolic process
Child terms with annotated genes: uridine metabolic process (5); pyrimidine ribonucleoside biosynthetic process (2); pyrimidine ribonucleoside catabolic process (4)
Aspect: biological process
Evidence codes: IBA biological aspect of ancestor

Genes annotated directly (2):
- yeiI (putative sugar kinase YeiI): involved in, IBA
- psuK (putative pseudouridine kinase): involved in, IBA

Further genes annotated to more specific terms (6):
- rihB (pyrimidine-specific ribonucleoside hydrolase RihB)
- rihA (pyrimidine-specific ribonucleoside hydrolase RihA)
- udp (uridine phosphorylase)
- cdd (cytidine/deoxycytidine deaminase)
- pyrE (orotate phosphoribosyltransferase)
- rihC (ribonucleoside hydrolase RihC)
